Organism: Mus musculus
Source: miEAA, KEGG mature

microRNAs (132):
- mmu-let-7b-5p
- mmu-miR-105
- mmu-miR-10a-3p
- mmu-miR-10a-5p
- mmu-miR-10b-5p
- mmu-miR-1194
- mmu-miR-1195
- mmu-miR-1199-5p
- mmu-miR-122-5p
- mmu-miR-1224-5p
- mmu-miR-125a-5p
- mmu-miR-125b-5p
- mmu-miR-126a-5p
- mmu-miR-129-1-3p
- mmu-miR-129-2-3p
- mmu-miR-134-5p
- mmu-miR-146a-5p
- mmu-miR-148a-3p
- mmu-miR-148b-3p
- mmu-miR-149-5p
- mmu-miR-150-5p
- mmu-miR-152-3p
- mmu-miR-181a-5p
- mmu-miR-181b-5p
- mmu-miR-181c-5p
- mmu-miR-181d-5p
- mmu-miR-185-5p
- mmu-miR-1896
- mmu-miR-1904
- mmu-miR-190a-5p
- mmu-miR-1960
- mmu-miR-1968-5p
- mmu-miR-199a-5p
- mmu-miR-19a-3p
- mmu-miR-19b-3p
- mmu-miR-1a-3p
- mmu-miR-2139
- mmu-miR-24-3p
- mmu-miR-26a-5p
- mmu-miR-27a-5p
- mmu-miR-291a-3p
- mmu-miR-291a-5p
- mmu-miR-291b-5p
- mmu-miR-294-3p
- mmu-miR-295-3p
- mmu-miR-296-3p
- mmu-miR-298-5p
- mmu-miR-301b-3p
- mmu-miR-302a-3p
- mmu-miR-302b-3p
- mmu-miR-302d-3p
- mmu-miR-3058-5p
- mmu-miR-3064-5p
- mmu-miR-3074-1-3p
- mmu-miR-3077-3p
- mmu-miR-3081-3p
- mmu-miR-3082-5p
- mmu-miR-3085-3p
- mmu-miR-3087-3p
- mmu-miR-3089-5p
- mmu-miR-3106-5p
- mmu-miR-3110-5p
- mmu-miR-324-3p
- mmu-miR-328-3p
- mmu-miR-329-3p
- mmu-miR-331-3p
- mmu-miR-335-5p
- mmu-miR-339-5p
- mmu-miR-340-5p
- mmu-miR-3470b
- mmu-miR-3471
- mmu-miR-3473a
- mmu-miR-3473c
- mmu-miR-3473d
- mmu-miR-3474
- mmu-miR-3475-3p
- mmu-miR-351-5p
- mmu-miR-362-3p
- mmu-miR-363-5p
- mmu-miR-378a-3p
- mmu-miR-380-3p
- mmu-miR-409-3p
- mmu-miR-425-5p
- mmu-miR-431-5p
- mmu-miR-455-5p
- mmu-miR-466b-5p
- mmu-miR-466c-5p
- mmu-miR-466d-5p
- mmu-miR-466i-3p
- mmu-miR-466i-5p
- mmu-miR-466k
- mmu-miR-466l-5p
- mmu-miR-466o-5p
- mmu-miR-486a-5p
- mmu-miR-486b-5p
- mmu-miR-493-3p
- mmu-miR-509-5p
- mmu-miR-511-3p
- mmu-miR-5114
- mmu-miR-5125
- mmu-miR-5127
- mmu-miR-5129-5p
- mmu-miR-5133
- mmu-miR-5135
- mmu-miR-544-3p
- mmu-miR-546
- mmu-miR-568
- mmu-miR-574-5p
- mmu-miR-665-3p
- mmu-miR-669a-5p
- mmu-miR-669e-5p
- mmu-miR-669f-5p
- mmu-miR-669h-3p
- mmu-miR-669k-3p
- mmu-miR-669l-5p
- mmu-miR-669p-5p
- mmu-miR-673-3p
- mmu-miR-674-5p
- mmu-miR-706
- mmu-miR-709
- mmu-miR-712-5p
- mmu-miR-743a-3p
- mmu-miR-743b-3p
- mmu-miR-758-3p
- mmu-miR-759
- mmu-miR-770-3p
- mmu-miR-7a-5p
- mmu-miR-7b-5p
- mmu-miR-804
- mmu-miR-876-5p
- mmu-miR-882
- mmu-miR-9-5p

microRNA set: Antigen processing and presentation
